# mitotic spindle organization

Organism: Homo sapiens
Source: miEAA, miRPathDB GO Biological process mature

microRNAs (12):
hsa-miR-92a-3p, hsa-miR-34a-5p, hsa-miR-99a-3p, hsa-miR-149-5p, hsa-miR-186-5p, hsa-miR-215-5p, hsa-miR-1296-5p, hsa-miR-193b-3p, hsa-miR-212-3p, hsa-miR-324-5p, hsa-miR-615-3p, hsa-miR-221-3p
